Blood cells, Blood
Homo sapiens, singleCellBase

Subtypes: White blood cells
Papers: Size-based detection of sarcoma circulating tumor cells and cell clusters
Tissue: Blood

Markers, PMID 29108279 (4):
Class II HLA, IFITM2, IL1R2, ZFYVE28
